Gene set: Cerebral autosomal recessive arteriopathy with subcortical infarcts and leukoencephalopathy
Species: Homo sapiens
Database: Enrichr library Rare Diseases AutoRIF ARCHS4 Predictions
Set type: genes associated with a disease
Resource: https://amp.pharm.mssm.edu/geneshot/

Genes (200):
DDR2 LAMP1 TIMP2 CHPF2 PNPLA6 CDC42BPB ADGRA2 LOX FLNA TGFBI ZNF469 TTYH3 ZYX MXRA8 PXDC1 COL16A1 AFAP1 PIP5K1C HDLBP SSC5D TGFB1I1 IGFBP4 MYO1C SH3PXD2A PARVA
NID1 LOXL2 GALNT2 KIRREL1 LTBP2 ARHGEF17 WDR1 SERPINH1 MMP2 UBTD1 RHOC FKBP10 TFE3 CHPF COL5A1 NAGLU COL18A1 SZRD1 EXT1 EPAS1 AKT1 CCDC80 NUCB1 BGN HTRA1
MCAM ADAMTS2 VASN EFEMP2 LAMB2 TAGLN NID2 TMEM184B SURF4 MYH9 MARVELD1 BCAR1 CKAP4 SYDE1 COL6A2 COL1A1 ERF ARHGAP31 BMP1 COPZ2 MGAT1 SHC1 GAS6 GPC1 NIBAN2
CDC42EP1 ITGBL1 SKI ATP2B4 CIC LRRC32 TRAM2 MMP14 CDH11 TRIM8 ACTN1 ITGA11 RPS6KA2 CALU TLN1 DKK3 CYTH3 SCARF2 TAOK2 GNAI2 FSTL1 SRPX SLC12A4 COL4A1 PDLIM7
LZTS2 DAPK3 EMILIN1 CENPB COL5A2 ITGB5 CCN1 FN1 RAB11FIP5 INPPL1 CLIC4 INF2 ZC3H7B JCAD CYB5R3 SH3PXD2B PALM2AKAP2 ANXA6 IGFBP7 MFGE8 LOXL1 PCOLCE PIEZO1 SLC39A7 SDF4
CRTAP TUBB6 FOXC2 SELENON SEC61A1 POFUT2 LAMB1 ANKRD52 RAB5C PLXNB2 CD151 SLC39A13 COL4A2 HEG1 ABL1 LAMA4 NTN4 CALD1 EVC ENG ACTN4 PXDN MICAL2 NFE2L1 CAVIN1
EHD2 CSPG4 SNX33 ITGB1 SCAF1 FRMD6 COL6A1 KANK2 SLC38A10 SPARC COL12A1 TSPAN4 PTK7 FBN1 NDST1 VIM ADAMTS7 RCN3 PLXND1 THBS1 COL6A3 RRBP1 LRP1 SMTN CRIM1
RRAS PLOD1 ECE1 LAMC1 PDGFRB MRC2 CNOT12 CD276 LGALS1 TGFBR2 MYOF NCOR2 MYL9 LRP10 CD248 HSPG2 LMNA LASP1 PLOD3 CAPNS1 CREB3L1 COL1A2 CD81 TPM4 SORBS3
